Disease: microcephaly, short stature, and limb abnormalities
Species: Xenopus laevis
Database: Alliance of Genome Resources disease annotations
Description: An osteochondrodysplasia that is characterized by intrauterine growth retardation, microcephaly, variable short stature, and limb abnormalities mainly affecting the upper limb and radial ray and that has material basis in homozygous or compound heterozygous mutation in the DONSON gene on chromosome 21q22. Biallelic mutation in the DONSON gene can also cause microcephaly-micromelia syndrome, a more severe disorder that usually results in intrauterine or perinatal death.
Identifier: DOID:0081431
Synonyms: DONSON-related microcephaly-short stature-limb abnormalities spectrum; MISSLA
Parent terms: is a autosomal recessive disease; is a osteochondrodysplasia; is a Musculoskeletal Abnormalities
Evidence codes: IEA electronic annotation

Associated genes (1):
- donson.L (downstream neighbor of SON L homeolog): implicated via orthology, IEA based on DONSON (Hsa)
